ZIM3 (zinc finger imprinted 3)
Homo sapiens, ChEA3 tissue library, skin

Content: genes co-expressed with the factor in samples of this tissue

Co-expressed genes (300):
AC110926.4, HAMP, CTD-2521M24.4, CEACAM22P, AC016712.1, SPIB, BCL2L15, YWHAQP5, NLRP12, FRRS1L, ABHD1, CTRC, ATP1A4, CYP3A43, TMEM266, CYP1A2, RPS6P20, STMND1, MEFV, RP11-566K19.12, SCIMP, AP006285.1, AP006285.2, POLN, MYT1L,
PSPN, SULT2A1, TCF23, RP11-229P13.2, LINC03042, HMGB1P39, MTCO1P25, LILRA2, SLC26A8, MRPS17P1, RP11-58E21.1, FCRL2, SVOP, TERB1, IZUMO2, CCDC198, SLC36A2, ADGRD2, NPFFR1, PTCHD1, RP11-809N15.3, RP11-586D19.1, TPTE2P2, PDCD6IPP2, ASB18,
DGKB, RP11-270M14.1, SPMIP5, TMEM105, AC156455.2, BNIP3P28, PDE4C, F2RL3, ZNF843, AC009967.3, RP11-124D2.7, CFAP97D1, ZNF713, FCAR, ELOCP33, AC111200.2, RHBG, KCNG4, MDS2, FFAR4, EXD1, VENTXP4, HMGB1P8, ZNF556, NCMAP,
DNAJC5B, CYP17A1, KCNK3, CLNK, CTC-281F24.3, MSANTD1, GP2, TLR10, MORN3, KCTD19, HCAR1, CATIP, RP11-804M7.1, C1orf167, SLC52A1, SLC13A5, VSIG1, CABP4, PDZD7, ANKRD62, RP11-15G8.1, RP11-77H9.1, DAND5, RP11-346I3.2, AL354828.1,
CDC20B, SIGLEC11, C5AR2, BEND2, PLEKHD1, MOBP, PRR27, PTGES3L, RP11-1016B18.1, TBXA2R, CD300LG, ZNF169, CFAP74, SMIM31, RP11-44F14.1, CATSPERG, IZUMO1, NOS2P3, TMEM145, VENTX, CASP16P, AARD, OTUD6A, TMEM213, TASL,
TMEM130, AC005176.2, WNT9B, AGXT, PRR19, RP1-217P22.2, NUGGC, PRAM1, ZNF382, ONECUT3, FRMPD3, USHBP1, ACTG1P9, RP11-333E13.4, AGBL4, ZNF785, SLC28A2, AC073065.3, RBM22P2, CRX, WDR31, KRTAP9-6, ACOXL, ZNF835, CCDC62,
CMB9-22P13.1, SAG, MRLN, ATP6V0D2, CDH18, WDR97, TLCD3B, SCN3B, CTC-539A10.7, RP11-169L17.3, DOCK8-AS1, PNLIPRP1, TSLIG3C, CDH17, SRARP, LGSN, ZNF969P, NMUR1, IYD, ZNF674, ACBD7, OR51E2, MKRN9P, RSPH10B2, AL354828.2,
C2orf92, HAP1, ARL11, CTCFL, SLC11A1, RP11-153I24.5, SNTG1, AGMAT, PLA2G2C, FAM153CP, AC063976.7, RP11-339B9.1, DIRAS2, DFFB, KLB, ZNF396, PRND, Z97634.3, ST18, LRRC36, GSTT4, LILRA6, TMEM78, KCNA7, CIBAR1P2,
TMPRSS11BNL, RP11-483G21.3, TRIM73, TTC16, CCDC27, LRRD1, CDH7, DACT3, ZNF665, ZBTB8B, KIF6, CTB-167G5.6, RP11-624J6.2, WFDC8, SLC36A3, SLAMF6, SLIRP-OT1, NWD1, CTC-543D15.1, UNGP1, PPP5D1P, NAP1L6P, ABCC13, ZDHHC8BP, RP11-231P20.2,
C5AR1, GRM6, SLC19A4P, RP11-583F2.1, AC074019.2, NIM1K, IAPP, PRSS40A, AMD1P4, IL12RB1, FBXW10, LRRC74B, CCNB3P1, ADAM29, RP11-310N16.1, AC010886.2, OLA1P2, ZNF554, MINAR2, RP11-208P4.1, MYCBPAP, AAMDC, CA5A, AC019109.1, BSND,
XKR5, KCNE1, ADRA1A, NMNAT1, FAM227A, KLF2P4, RP11-551L14.4, C2orf81, WBP2NL, RP11-307A17.2, TAS2R4, RP11-1348G14.1, SYT5, LPO, AC005281.1, RPLP0P2, NR1I3, CTB-134H23.3, ZNF716, BNIP3P37, HRH4, MTND4P30, HSD17B13, NYAP2, CEP112,
RP11-347C12.3, STRC, CHRNB4, ZNF385C, SCN11A, RPS20P22, ACSL6, SPACA6, FAM9B, ABCC6, SYNPO2L, LILRB1, SIGLEC8, OTOA, ATP5F1EP2, SH2D6, CLLU1, CSTL1, AL353898.1, RASGRP3, GOLGA6L22, ZNF620, SLC5A5, RP13-130D24.1, KCNC2
